Organism: Homo sapiens
Source: ChEA3, ENCODE ChIP-seq library
Content: genes bound by the factor in one ENCODE ChIP-seq experiment

Putative targets (322):
GNG5, DHX15, ACAA1, SH2D4B, BST2, IFI6, SNAP29, GTF2E2, DDX60, NEAT1, ERI1, MX1, UBFD1, PLSCR1, IRF7, RAB27A, NME7, IFI27, PNPT1, TAF1B, EHD4, PARP12, THRAP3, RBCK1, EZH2,
MSRB1, IZUMO1, TRIM25, LRRC61, TRIM17, RGS5, DEK, WARS1, BRIX1, PRTFDC1, VRK3, PBK, RSAD2, CLIC2, CABLES2, UBE2L3, LUC7L2, SCN9A, N4BP1, SAMD9, DTX3L, KCNQ3, UBE2F, IRF2, OCIAD2,
EIF2B4, BATF2, SMPD1, CD33, OAS2, NUCB1, CASP7, IGFLR1, HIRA, WDR25, MIR19B1, RIGI, POU3F2, STAT2, KMT2E-AS1, DDX3X, TRIM14, NDST2, VIM, SMC6, CCNL1, RTBDN, STAT3, ATP13A1, SP140L,
OSGIN2, MIR1205, MITD1, LAMA5, TEX19, ZNFX1, HELB, GTPBP2, NADK, BRCA2, TENT5A, GSDMD, ICAM1, GBP5, ORAI1, HNRNPR, ARRDC4, TMSB10, BTBD1, B2M, ATG9B, IFITM1, PI4KA, ANKRD65, NOL10,
PEX14, GNB4, TRIP12, MUC1, C1RL-AS1, OASL, OAS3, SLFN5, IKZF4, KRCC1, CMPK2, NR1H2, UBE2L6, IFI16, CDK17, SAMHD1, SAMD9L, GINS3, APOL6, CCDC71L, C1S, MAPKAPK3, ZNF181, CHRD, LAMP1,
SLC23A1, HELZ2, MIR19A, PPP2R2A, PSMD3, ABCB8, LSR, BAZ2A, INO80, S100A11, PLEKHF1, IRF1, MRPL30, NCOA7, IFI44L, SP100, DDX23, MDGA1, IFI35, SCAF11, TRIM56, FOXP1, TRIM5, ACTR3C, SNORD12B,
HES5, MIR548W, SOD2, BLZF1, PARP10, NUP153, AZI2, USP18, ARPC3, MAN1A1, ECE1, PNRC2, NAPA, NBN, TOMM22, ZNF473, EIF2AK2, MAK, IRF9, MIR17, TRIM21, POLR1B, WRAP73, PHF11, MX2,
IL6ST, HM13, GSTK1, EXOSC9, NMI, LONRF1, LINC00921, SEMA4B, MIR4734, FBXO36, TRIM22, PLAAT4, DHX58, ICE1, ISG20, PANK3, MYD88, PSMB8, IFIT1, TMEM87B, PSMA3, PSRC1, RNU11, PHYKPL, SLC6A19,
ADPRS, SNORD12, EARS2, EDEM2, IFITM3, ZNF337, ALPK1, SCAMP1, CRKL, THPO, XAF1, SMARCA5, APOL1, IPO8, TMEM62, HPN, NAMPT, SSBP4, SMG1, IL18RAP, MIR4529, ARHGAP11B, PIGC, RBM43, PARP9,
SOCS3, TXNIP, TULP2, DDX60L, PML, MIR17HG, IFNAR2, ZNF24, TOR1AIP1, CMTR1, ETV7, GEN1, C1RL, IFIT5, HLA-E, PDIA6, CHMP5, SP110, PPA1, KIF2A, UBR1, PRAME, ISG15, BAG1, SCYL3,
STOML1, HAPLN3, TARS1, LNPEP, UBE2F-SCLY, MIR92A1, PUS3, MAD2L1BP, MAFF, TXLNA, CSF1, APOL2, TNFSF10, PARP14, RAD1, IFIH1, APOF, HNRNPF, ZFAS1, HINFP, HIBCH, SSR1, ANKRD30BL, MIR4515, TMEM140,
MIR663A, LGALS3BP, MIR20A, CISH, MIR18A, GDF15, MRPL40, DENND4A, GMPR, MIR92B, DPAGT1, STAT1, STK11, MST1P2, DDX25, OAS1, TOP3B, MAGOHB, SNORD12C, DES, GCLM, KCTD14, KMT2E, ZNF410, IL18BP,
AP3D1, IFIT3, CEP162, RHOBTB3, MIR3189, ZNF197, ANKRD45, EPSTI1, NKAIN1, SNX17, ZC3HAV1, MED16, PRRT2, PROS1, AIM2, MIR663B, GSDMB, NUF2, HERC6, ZNF223, LAP3, SLC25A44

Experiment (factor, cell type, genome): STAT1 K562 HG19
